Organism: Bos taurus
Source: Gene Ontology annotations
Aspect: biological process
Evidence codes: IBA biological aspect of ancestor; IDA direct assay; IEA electronic annotation; TAS traceable author statement

Genes annotated directly (6):
- ARRB1 (arrestin beta 1): involved in, TAS PMID:10022830; IBA
- GRK2: involved in, IDA PMID:10521508
- ARRB2 (arrestin beta 2): involved in, TAS PMID:10022830; IEA; IBA
- SAG (S-antigen visual arrestin): involved in, IBA
- ARR3 (arrestin 3): involved in, IBA
- DRD3 (dopamine receptor D3): involved in, IEA

GO term: G protein-coupled receptor internalization
The process that results in the uptake of a G protein-coupled receptor into an endocytic vesicle.
Identifier: GO:0002031
Synonyms: G-protein coupled receptor internalization
Parent terms: is a receptor internalization; part of desensitization of G protein-coupled receptor signaling pathway
